Gene list: atherosclerotic lesions
Species: Mus musculus (genes given as human orthologs)
Database: Harmonizome dataset MPO Gene-Phenotype Associations
Description: thickening and loss of elasticity of arterial walls, involving plaque-like lipid deposition and thickening of intimal layers within arteries; progresses to narrowing of arterial lumens with fibrosis and calcification resulting in restriction of blood flow (Mammalian Phenotype Ontology, MP_0005338)
Link: http://www.informatics.jax.org/searches/Phat.cgi?id=MP:0005338
Set type: phenotype
Association: gene-phenotype associations from phenotyping studies of knockout mice
Measurement: association by various assays depending on phenotype

Genes (19):
- APOE (apolipoprotein E)
- CSF1 (colony stimulating factor 1)
- HPS1 (HPS1 biogenesis of lysosomal organelles complex 3 subunit 1)
- HPS4 (HPS4 biogenesis of lysosomal organelles complex 3 subunit 2)
- HPS5 (HPS5 biogenesis of lysosomal organelles complex 2 subunit 2)
- KLF15 (KLF transcription factor 15)
- LDLR (low density lipoprotein receptor)
- MPO (myeloperoxidase)
- NOS2 (nitric oxide synthase 2)
- OLR1 (oxidized low density lipoprotein receptor 1)
- PLA2G15 (phospholipase A2 group XV)
- PON1 (paraoxonase 1)
- PON2 (paraoxonase 2)
- RORA (RAR related orphan receptor A)
- SCARB1 (scavenger receptor class B member 1)
- SHC1 (SHC adaptor protein 1)
- SPP1 (secreted phosphoprotein 1)
- TLR4 (toll like receptor 4)
- TNFSF4 (TNF superfamily member 4)
